Organism: Homo sapiens
Source: Harmonizome dataset GeneSigDB Published Gene Signatures
Set type: PubMedID
Association: gene-PubMedID associations by PubMedID of publication reporting gene signature
Measurement: association by data aggregation

Genes (8):
- BACH1 (BTB domain and CNC homolog 1)
- SH3D19 (SH3 domain containing 19)
- CRTAP (cartilage associated protein)
- FKBP9 (FKBP prolyl isomerase 9)
- SRSF6 (serine and arginine rich splicing factor 6)
- PPIC (peptidylprolyl isomerase C)
- RCN1 (reticulocalbin 1)
- TEAD2 (TEA domain transcription factor 2)

Gene set: 15992799-table1
Study: PMID:15992799
Link: http://genesigdb.org/genesigdb/signaturedetail.jsp?signatureId=15992799-table1
